Set: MP_ABNORMAL_BRAINSTEM_MORPHOLOGY
Species: Mus musculus
Database: MSigDB 2026.2.Mm, Mammalian Phenotype Ontology
Description: any structural anomaly of the stalk-like part of the brain that comprises the midbrain (aka mesencephalon), the pons (aka pons Varolii), and the medulla oblongata, and connects the cerebral hemispheres with the cervical spinal cord
Exact source: MP:0005277

Members (230):
Fgfr1, Atrn, Olig3, Cripto, Adh7, Bag6, Hhat, Scrib, Rora, Glb1, Scn2a, Ranbp1, Mks1, Csnk2a1, Casp2, Hdc, Smarcb1, Arhgef2, Eif4h, En1, Park7, Pla2g6, Lemd2, Ehbp1, Hsd11b1,
Unc5c, Dennd1a, Lrp6, Atp7a, Smg9, Hyou1, Kcnj6, Dscam, Psap, Dst, Mafb, Ngfr, Calu, Ssbp3, Rnf180, Svbp, Suz12, Mid1, Snx3, Gpr37, Nefl, Npas3, Lpo, Tenm2, Dcc,
Sos1, Asic2, Foxb1, Ndufs4, Fkrp, Lmnb1, Hydin, Rhot1, Lhx1, Sod2, Casp3, Nfib, Lef1, Gas2l2, Tubb2b, Pitx3, Luzp1, Gli3, Lmx1b, Ccnf, Apaf1, Bbox1, Erbb3, Slc17a5, Cycs,
Eef1d, Efcab3, Hoxb1, Dkk1, Ids, Bcl2, Inpp5e, Xrcc6, Atp1b2, Lig4, Htt, Tmem67, Ccdc85c, Nek1, Il17rd, Grid2, Il6, L1cam, Mtor, Mycn, Cit, Uchl1, Otx1, Six3, Strbp,
Erf, Tulp3, Cln3, En2, Anapc15, Chrnb2, Ambra1, Phox2b, Tal2, Fuz, Ift88, Hgs, Nodal, Myo9a, Dync2i2, Kdm6b, Trappc9, Grin1, Bicd2, Casp9, Spp1, Ap3b1, Shh, Laptm4b, Asic3,
Psph, Cfap206, Cacna1a, Otof, Usp14, Hoxa2, Smad1, Pikfyve, Pax6, Bhlhe22, Ireb2, Uchl5, Pitpna, Apc, Man2b1, Foxc1, Rnd3, Prkn, Hsd17b7, Naglu, Rfx4, Kat2a, Fgf17, Ube4b, Bax,
Pygo2, Cacna2d2, Smad9, Cdkn1c, Katnip, Kif1b, Agtpbp1, Ulk4, Cntfr, Snca, Pak1ip1, Nr4a2, Clcn2, Phox2a, Gbx2, Vangl2, Zic3, Trim71, Atoh1, Kat6b, Smpd1, Dync2i1, Fgf8, Scube1, Nrp1,
Pomgnt1, Pax5, Sptan1, Dyrk1a, Tor1a, Ascl1, Dlg5, Pdzd8, Hipk2, Igf1r, Mycbp2, Rpgrip1l, Clcf1, Hoxb2, Vps35, Aspa, Napa, Nmnat2, Vegfa, Adgrg1, Kdm2b, Cd247, Tfap2d, Esr2, Wnt1,
Kif2a, Taok1, Myh10, Zfp423, Dbx1, 1600014C10Rik, Pign, Bdnf, Ppargc1a, Pax2, Pou4f1, Ntf3, Hoxa1, Hnrnph2, Kcnq2, Rasa3, Pou4f2, Atp2b2, Grn, Cecr2, Rap1gds1, Magee2, Cntnap4, Ntn1, Rax,
Ntrk2, Npc1, Vac14, Otx2, Galc
